Relations of Homo sapiens LYSMD1 in curated interaction databases, through Pathway Commons

LYSMD1 interacts with DUSP4 (IntAct/BioGRID) [PMID 32296183]; GOLGA2 (IntAct/BioGRID) [PMID 25416956]; GOLGA6L9 (IntAct/BioGRID) [PMID 32296183]; H1-4 (IntAct/BioGRID) [PMID 30021884]; KRT34 (IntAct/BioGRID) [PMID 32296183]; MTUS2 (IntAct/BioGRID) [PMID 25416956]; PAX6 (IntAct/BioGRID) [PMID 32296183]; RINT1 (IntAct/BioGRID) [PMID 32296183]; TCF12 (IntAct/BioGRID) [PMID 25416956]; TFIP11 (IntAct/BioGRID) [PMID 32296183]; TRAF2 (IntAct/BioGRID) [PMID 32296183]; TRIM69 (IntAct/BioGRID) [PMID 32296183]; TULP3 (IntAct/BioGRID) [PMID 28514442, 33187986, 33961781].